SNU-869
Homo sapiens, Enrichr library DepMap CRISPR GeneDependency CellLines 2023

Set type: genes whose CRISPR knockout reduces the fitness of a cancer cell line
Resource: https://depmap.org/

Genes (416):
AARS2, ACAD9, ADAT3, AGAP9, AGPAT2, AIFM1, AKIRIN1, ALDOC, AMER3, AMY2A, ANAPC13, ANKRD52, ARF1, ARHGAP11A, ARPC2, ATIC, ATP23, ATP2B1, ATP5ME, ATP5MG, ATP5PF, ATP5PO, ATXN10, AURKAIP1, AVPR1A,
BCS1L, BRAT1, BRD2, BTAF1, C18ORF21, C1D, C1QBP, C9orf78, CAB39, CAD, CAMLG, CAND1, CARS2, CCDC93, CCNF, CELF1, CENPX, CEP85, CERS2, CHD8, CHTF8, CLK2, CNN2, COA3, COA5,
COA6, COA7, COASY, COQ2, COX10, COX11, COX14, COX15, COX16, COX18, COX19, COX4I1, COX5B, COX6B1, COX6C, COXFA4, CPAP, CPOX, CTC1, CTDNEP1, CTNNB1, CWC25, CYB5B, CYC1, CYP4B1,
DARS2, DAZAP1, DCTN1, DDA1, DDX28, DHODH, DHRS7B, DHX30, DHX35, DIAPH1, DLD, DLST, DNAJB6, DPY19L2, DPY30, DRAP1, DROSHA, DYNC1LI2, EARS2, ECSIT, EFR3A, EIF3K, EIF4E2, ENPP7, ERAL1,
ESCO2, EXOC8, FAF2, FARS2, FASTKD5, FDX1, FH, FIS1, FLII, FOSL1, FOXRED1, FUBP1, GADD45GIP1, GART, GATB, GFM1, GGNBP2, GLMN, GLRX5, GMNN, GOLGA6L6, GOLGA8M, GOLGA8N, GON4L, GPATCH1,
GRSF1, GSDMA, GTPBP8, GTSE1, H2BC3, H3C11, HAPSTR1, HARS2, HCCS, HEATR3, HEATR6, HIGD2A, HNF1B, HNRNPA1, HNRNPA3, HSD17B10, HSD17B4, HSF1, IBA57, ICE2, IDH3A, IDI1, IGF1R, IGLON5, IMMT,
IMPDH2, INTS10, INTS13, INTS14, INTS15, IPMK, IPPK, ISCA1, ITPK1, KIF14, KIF22, KRAS, KRT18, KRTAP5-3, KRTDAP, LARS2, LENG1, LENG8, LIAS, LILRB2, LRRC37A2, MAEA, MALSU1, MAP1LC3B2, MARCHF6,
MARK2, MBTPS2, MEAF6, MED10, MED16, MED19, MED24, MED25, MED7, METTL17, MICOS10, MIMS1, MRM3, MRPL11, MRPL13, MRPL14, MRPL15, MRPL16, MRPL17, MRPL18, MRPL19, MRPL20, MRPL22, MRPL23, MRPL24,
MRPL28, MRPL3, MRPL40, MRPL44, MRPL46, MRPL47, MRPL48, MRPL50, MRPL51, MRPL54, MRPL9, MRPS15, MRPS17, MRPS18B, MRPS18C, MRPS2, MRPS25, MRPS26, MRPS27, MRPS28, MRPS30, MRPS31, MRPS6, MRPS7, MRPS9,
MSL1, MTERF3, MTHFD1, MTRF1L, MYBL2, NAA35, NACA2, NAMPT, NARS2, NCKAP1, NDE1, NDUFA1, NDUFA10, NDUFA13, NDUFA2, NDUFA3, NDUFA6, NDUFA8, NDUFAF3, NDUFAF4, NDUFAF5, NDUFAF6, NDUFAF7, NDUFB11, NDUFB2,
NDUFB4, NDUFB5, NDUFB6, NDUFB8, NDUFC1, NDUFS1, NDUFS2, NDUFS3, NDUFS7, NDUFV1, NDUFV2, NFE2L3, NFKBIE, NKAPD1, NSMCE1, NSMCE2, NSRP1, NSUN4, NUBPL, NUP35, NUP58, NUTM2A, NXT1, OLA1, OR4A5,
OR4C46, OSBPL9, PARL, PDCL3, PDPR, PDSS1, PET100, PET117, PFAS, PIK3CA, PKN2, PLEKHM1, PLEKHN1, PNKP, POLG, POLR2M, POLR3D, POM121, POT1, PPME1, PPP6C, PPP6R3, PRCC, PRORP, PRPF39,
PSMG1, PTCD1, PYURF, QRSL1, RAB10, RAB6A, RABIF, RABL2A, RAC3, RARS2, RBM10, RBM12, RBM18, RCC1L, RCE1, RFK, RGP1, RHOF, RMI2, RNF40, RPRD2, RPUSD3, RPUSD4, RRP36, RSPH9,
RSRC2, RTN4IP1, RTTN, SAFB, SCO2, SCYL1, SDHA, SDHB, SEC24C, SLC25A26, SLC25A51, SLC2A1, SLC30A9, SLC31A1, SLC33A1, SLC3A2, SLC7A1, SLC7A5, SNRNP48, SPAG5, SPATA31A7, SPRING1, SREBF1, SSBP1, STX4,
STXBP3, SVBP, TACC3, TAF1D, TAFAZZIN, TCF7L2, TFB1M, THAP12, THOC6, TIMMDC1, TKT, TMSB10, TNPO1, TOMM70, TOR2A, TPRKB, TRAPPC2L, TRMT10C, TRMT6, TRNAU1AP, TRUB2, TSC1, TSC2, TSC22D2, TSFM,
TSPYL5, TUBB4B, TUFM, TWNK, UBA5, UBA6, UBAP2L, UBB, UBE2H, UBE2S, UBE2Z, UBIAD1, UFC1, UFL1, UMPS, UQCR10, UQCRB, UQCRQ, UTP14A, VAC14, VEZT, VPS36, VPS4A, VPS52, VPS53,
WAC, WARS2, WBP4, WDR26, WDR83OS, WNK4, YEATS2, ZC3H13, ZC3H4, ZFR, ZNF143, ZNF322, ZNF468, ZNF526, ZNF622, ZZZ3
